# toluene 2,4-diisocyanate allergic asthma

Organism: Homo sapiens
Source: Rat Genome Database disease ontology annotations
Evidence codes: ISO sequence orthology

A toluene meta-diisocyanate allergic asthma that has allergic trigger toluene 2,4-diisocyanate.

Genes annotated directly (1):
- TRPA1 (transient receptor potential cation channel subfamily A member 1): treatment, ISO PMID:27126687

Identifier: DOID:0040104
Synonyms: TDI-induced asthma
Parent terms: is a toluene meta-diisocyanate allergic asthma
